Organism: Homo sapiens
Source: Gene Ontology annotations
Aspect: biological process
Evidence codes: TAS traceable author statement

Genes annotated directly (2):
- KLF4 (KLF transcription factor 4): involved in, TAS PMID:8940147
- TRIM15 (tripartite motif containing 15): involved in, TAS PMID:10207104

GO term: mesodermal cell fate determination
The cell fate determination process in which a cell becomes capable of differentiating autonomously into a mesoderm cell regardless of its environment; upon determination, the cell fate cannot be reversed.
Identifier: GO:0007500
Synonyms: mesoderm cell fate determination
Parent terms: is a cell fate determination; part of mesodermal cell fate commitment
